# Protein-containing Complex Disassembly (GO:0032984)

Organism: Homo sapiens
Source: Enrichr library GO Biological Process 2026
Set type: genes annotated to a Gene Ontology biological process
Resource: http://www.geneontology.org/

Genes (69):
- ABCE1 (ATP binding cassette subfamily E member 1)
- AFG2B (AAA ATPase AFG2B)
- APEH (acylaminoacyl-peptide hydrolase)
- ATG12 (autophagy related 12)
- ATG14 (autophagy related 14)
- BECN1 (beclin 1)
- CHMP1A (charged multivesicular body protein 1A)
- CHMP1B (charged multivesicular body protein 1B)
- CHMP2A (charged multivesicular body protein 2A)
- CHMP2B (charged multivesicular body protein 2B)
- CHMP3 (charged multivesicular body protein 3)
- CHMP4A (charged multivesicular body protein 4A)
- CHMP4B (charged multivesicular body protein 4B)
- CHMP4C (charged multivesicular body protein 4C)
- CHMP5 (charged multivesicular body protein 5)
- CHMP6 (charged multivesicular body protein 6)
- CHMP7 (charged multivesicular body protein 7)
- CLN3 (CLN3 lysosomal/endosomal transmembrane protein, battenin)
- EPG5 (ectopic P-granules 5 autophagy tethering factor)
- ETF1 (eukaryotic translation termination factor 1)
- GABARAP (GABA type A receptor-associated protein)
- GABARAPL1 (GABA type A receptor associated protein like 1)
- GABARAPL2 (GABA type A receptor associated protein like 2)
- GSPT1 (G1 to S phase transition 1)
- GSPT2 (G1 to S phase transition 2)
- HEMK1 (HemK methyltransferase 1, mitochondrial release factors N(5)-glutamine)
- HSPA8 (heat shock protein family A (Hsp70) member 8)
- IRGM (immunity related GTPase M)
- LAMP2 (lysosome associated membrane protein 2)
- LIX1 (limb and CNS expressed 1)
- LIX1L (limb and CNS expressed 1 like)
- MAP1LC3A (microtubule associated protein 1 light chain 3 alpha)
- MAP1LC3B (microtubule associated protein 1 light chain 3 beta)
- MAP1LC3B2 (microtubule associated protein 1 light chain 3 beta 2)
- MAP1LC3C (microtubule associated protein 1 light chain 3 gamma)
- MFSD8 (major facilitator superfamily domain containing 8)
- MYC (MYC proto-oncogene, bHLH transcription factor)
- PEX10 (peroxisomal biogenesis factor 10)
- PEX12 (peroxisomal biogenesis factor 12)
- PEX14 (peroxisomal biogenesis factor 14)
- PEX2 (peroxisomal biogenesis factor 2)
- PEX5 (peroxisomal biogenesis factor 5)
- PIF1 (PIF1 5'-to-3' DNA helicase)
- PIK3C3 (phosphatidylinositol 3-kinase catalytic subunit type 3)
- PIK3R4 (phosphoinositide-3-kinase regulatory subunit 4)
- PYM1 (PYM1 exon junction complex associated factor)
- RPL23 (ribosomal protein L23)
- RUBCNL (rubicon like autophagy enhancer)
- SMAD7 (SMAD family member 7)
- SNAP29 (synaptosome associated protein 29)
- SNX14 (sorting nexin 14)
- STX17 (syntaxin 17)
- TECPR1 (tectonin beta-propeller repeat containing 1)
- TRAF2 (TNF receptor associated factor 2)
- TSG101 (tumor susceptibility 101)
- UBQLN1 (ubiquilin 1)
- UVRAG (UV radiation resistance associated)
- VAMP7 (vesicle associated membrane protein 7)
- VAMP8 (vesicle associated membrane protein 8)
- VCP (valosin containing protein)
- VIPAS39 (VPS33B interacting protein, apical-basolateral polarity regulator, spe-39 homolog)
- VPS16 (VPS16 core subunit of CORVET and HOPS complexes)
- VPS33A (VPS33A core subunit of CORVET and HOPS complexes)
- VPS33B (VPS33B late endosome and lysosome associated)
- VPS39 (VPS39 subunit of HOPS complex)
- VPS4A (vacuolar protein sorting 4 homolog A)
- VPS4B (vacuolar protein sorting 4 homolog B)
- VTI1B (vesicle transport through interaction with t-SNAREs 1B)
- WIPI2 (WD repeat domain, phosphoinositide interacting 2)
